Organism: Bos taurus
Source: Gene Ontology annotations
Aspect: biological process
Further genes annotated only to more specific terms: 1099
Evidence codes: IEA electronic annotation

Genes annotated directly (1):
- TTC5 (tetratricopeptide repeat domain 5): involved in, IEA

GO term: positive regulation of RNA metabolic process
Any process that activates or increases the frequency, rate or extent of the chemical reactions and pathways involving RNA.
Identifier: GO:0051254
Synonyms: positive regulation of RNA metabolism; up regulation of RNA metabolic process; up-regulation of RNA metabolic process; upregulation of RNA metabolic process
Parent terms: is a positive regulation of macromolecule metabolic process; is a regulation of RNA metabolic process
Regulates: positively regulates RNA metabolic process
Child terms with annotated genes: positive regulation of mitochondrial RNA catabolic process (3); RNA destabilization (57); positive regulation of RNA biosynthetic process (1023); positive regulation of mRNA metabolic process (75); positive regulation of rRNA processing (10); positive regulation of miRNA metabolic process (39)
